Organism: Mus musculus
Source: TargetScan Mouse
Method: predicted from conserved seed matches in 3' UTRs; 8mer sites are usually the strongest, then 7mer-m8 and 7mer-A1

Predicted targets whose best site is 7mer-1a (173):
Slc39a9, Ptpra, Ccnd2, Zyx, Rere, Zfhx3, Kat6b, Trank1, Actb, Arhgap32, Rsf1, Gpr85, Tfe3, Inhba, Mtss1, Thrb, Prkacb, Gca, Rbm27, Zfp91, Gm21987, Tomm70a, Zbtb7b, Ankrd23, Mtx1,
Glce, Epb41l4b, Stmn2, Copb1, Neto1, Tent4a, Pfdn2, Arhgap23, Dlg1, Notch3, G3bp2, Cyp51, Mmd2, Pdcd4, Plag1, Pals1, Otud1, Rgp1, Mctp1, Tmem135, Smad9, Magi2, Rbmx, Zmynd11, Rbm26,
Syncrip, Dlg2, Ss18, Maf, Heatr5b, Ptprd, Golph3, Abca1, Nsd3, Lef1, Letm1, Gxylt1, Zfp36l2, Nmt2, Hand2, Arf4, Btaf1, Nfat5, Klf4, Dcp2, Pld1, Rapgef2, Dph1, Suz12, Slc25a1,
Mims2, Stk39, Gclc, Gpr158, Zfp326, Necab1, Dipk1a, Calm2, Ash1l, Caskin2, Tgif1, Slc31a1, Kat6a, Tbx3, Dgkh, Crim1, Cap1, Ptgr2, Hnrnpa1, Nrp2, Wasf2, Map4k2, Elf1, Epb41l2, Ndst1,
Rap1a, Ctnnd2, Pgam1, Ppp2r5a, Slc38a2, Ddx3x, Xpo6, Nme1-nme2, Sec61a1, Arb2a, Ift20, Xpnpep3, Stum, Rnf40, Mtpn, Sox6, Ptma, Sdcbp, Gtf2b, Ccz1, Wasl, Eml4, Gm6625, Arhgef3, Ankrd13c,
Afap1l1, Nedd4l, Prrc1, Slc30a9, Slc16a3, Stag2, Atp6v1b2, Eml6, Atp6ap2, Pxylp1, Pcdh17, Lasp1, Hecw2, Arhgap21, Mxd4, Hace1, Rbfox1, Pik3c2a, Nme2, Ccnd1, Mpz, Serp1, Gnptab, Ash2l, Dctn4,
Rap1b, H3f3b, Ipo8, Rfx3, Yes1, Igfbp5, Tax1bp1, Sgip1, Coro1b, Zfp217, Otud5, Krt23, Zfhx4, Guf1, Hspe1, Trps1, Hecw1, Syt1, Ift52, Srp72, Hp1bp3, Ptbp1, Calm1

Predicted targets whose best site is 7mer-m8 (251):
Abcb7, Abhd2, Acap2, Adar, Adgra3, Ago1, Akap11, Akap13, Ankib1, Anp32b, Anxa4, Ap1g1, Ap1s1, Ap3d1, Arf3, Arfip1, Arid2, Arih1, Arrdc3, Asxl3, Atp6v1a, Bdnf, Bet1, Blcap, Bnc2,
Bpnt1, Braf, Bri3bp, Ca8, Carf, Cask, Cbl, Cbx6, Cbx8, Ccdc141, Cdk9, Celsr3, Chsy1, Cited2, Clock, Cltc, Cnn3, Col8a2, Cpeb1, Cped1, Cpsf7, Crem, Crispld2, Csf1, Ctbp2,
Cxcl11, Cyb5b, Daam1, Ddx17, Ddx5, Dennd11, Dgke, Dgkg, Dgkz, Dhx15, Dmpk, Dnajc13, Dnajc5, Eif4e, Elovl6, Eml3, Emx2, Epha2, Erc1, Etfrf1, Eya4, Faf2, Fam168b, Fam91a1, Fbp1,
Fbxw7, Fgf4, Foxf2, Foxp1, Fubp3, Fzd7, G6pdx, Gas2l1, Gata6, Gdf6, Glcci1, Gm20489, Gm614, Gm7964, Gm9938, Gnaq, Gnpnat1, Hdac4, Hdgfl3, Hipk3, Hivep2, Hmgn1, Hnrnpk, Hoxa3, Hsp90b1,
Hspd1, Hycc1, Il1rapl1, Jund, Kalrn, Kank4, Kcnq1, Khsrp, Kif2a, Kirrel1, Klhl15, Klhl5, Larp4, Lcor, Lin7c, Lmbr1, Lrrc8a, Luzp1, Mab21l1, Manea, Map3k1, Mbtd1, Mecom, Med1, Meis1,
Met, Mgat4a, Mmp15, Mrpl35, Mrtfa, Mtcl2, Myl12a, Myo1e, Myo9a, Nadk, Nalf1, Nampt, Nck2, Ncoa3, Ngfr, Npas3, Nr1h3, Nr4a2, Nucks1, Pank3, Pax3, Pdcd10, Pdgfa, Pdik1l, Pea15a,
Phc2, Phex, Phf6, Phlpp2, Pi4ka, Picalm, Pla2g4a, Plekha1, Plekho2, Pm20d1, Pmepa1, Pogk, Poldip3, Ppp1r3b, Ptpn14, Rad54l2, Rarb, Rcan2, Rcan3, Rflnb, Rimoc1, Rnf111, Rnf145, Rnf38, Rngtt,
Rsbn1l, Rspo3, Rufy2, Rybp, Sars1, Sash1, Sec22b, Sfrp1, Sfxn5, Sh3bgrl3, Sh3tc2, Skic8, Slc16a12, Slc25a22, Slc25a30, Slc25a36, Slc35f1, Slc67a2, Smap1, Smyd4, Snai2, Snx2, Snx25, Snx33, Sp1,
Sptlc1, Srgap2, Srsf1, Srsf3, Stx6, Tagln2, Taok3, Tbc1d15, Tbp, Tcf7l2, Tfec, Tgfbr3, Thbs1, Tmod2, Tppp, Traf4, Trak2, Trappc4, Trhde, Trim44, Trip11, Tspan9, Ttc7b, Ubqln1, Ubr5,
Uhmk1, Unc50, Usp33, Utrn, Vamp2, Vegfa, Vezf1, Vgll4, Vkorc1l1, Wbp1l, Wbp2, Wnk3, Yipf5, Ypel2, Ywhaq, Zbtb6, Zfp148, Zfp236, Zfp281, Zfp36l1, Zfp516, Zfp580, Zfp800, Zic4, Zmat3,
Zzz3

Predicted targets whose best site is 8mer (307):
0610030E20Rik, A1cf, A730049H05Rik, Acer2, Adpgk, Agpat1, Ajuba, Aldh5a1, Alkal2, Alpl, Alx1, Amfr, Ank3, Ankrd29, Ankrd45, Anxa2, Api5, Arcn1, Arhgef18, Arhgef26, Arhgef38, Ark2c, Arl10, Atf2, Atg13,
Atg16l2, Atxn1l, Avl9, Azin1, Bach2, Bag4, Bcl7a, Bicd1, Bltp3b, Bscl2, Bsn, Btbd17, C1galt1, Caap1, Camk1d, Caprin1, Ccr1l1, Ccsap, Cd2ap, Cdc14a, Cdc42se1, Cdk14, Cdk6, Cebpz, Cep162,
Clcn3, Col25a1, Col4a3, Coro1c, Cplx2, Creb5, Crebl2, Ctnnd1, Cttnbp2nl, Cxcr4, Dcaf12l1, Dlg4, Dnaaf2, Dnajc6, Dnmt3a, Donson, Dpt, E2f5, Eaf1, Edn1, Efnb2, Eif1ax, Elof1, Entpd7, Ets1,
Fam117b, Fam168a, Fbln2, Fbxo33, Ferry3, Fn1, Fndc1, Fndc3a, Fndc3b, Fnip2, Fosb, Fras1, Frmd8, Frs2, Fubp1, Galr1, Gch1, Gdap1l1, Git1, Gja1, Glis2, Gm28635, Gm5627, Gnpda2, Gpd2,
Gpr6, Grk6, Hacd3, Helz2, Hic2, Hivep3, Hmcn1, Hmgcr, Hnrnpa3, Hnrnpu, Hoxb4, Hs3st3b1, Iars2, Ift80, Igf1, Il22ra1, Ip6k2, Itgb1bp1, Jarid2, Josd1, Kcnd3, Kcnf1, Kcnip3, Kcnj2, Kctd10,
Kctd13, Kdm5c, Kdsr, Klf13, Kmt2e, Knop1, Letmd1, Lpar5, Lrat, Lratd1, Lrch1, Lrrfip1, Lyve1, Mal2, Map1a, Map4k3, Mapkbp1, Matr3, Mchr1, Mea1, Meox2, Mex3c, Mgat5, Miga2, Mipol1,
Mmd, Mon2, Mpp7, Msantd2, Mterf2, Mxd1, Mylk, Myocd, Ncf2, Ndrg1, Ndrg3, Nexmif, Nfatc3, Ngf, Nhsl3, Ninj1, Nkrf, Nol4l, Nrp1, Nt5c2, Nucleolin, Nxt2, Olfml2a, Osbpl7, Otx2,
Pafah1b1, Pak3, Pax7, Pde4b, Pde7a, Pdpn, Peak1, Per3, Pgrmc1, Phax, Phip, Pip4p1, Pirt, Plppr4, Plxna4, Poldip2, Ppib, Ppm1l, Ppp4r2, Ppp4r3b, Prex1, Prkce, Prlr, Psmg4, Ptpn1,
Ptpn4, Ptprg, Purb, Rab39a, Rab43, Ralgapb, Rasa1, Rfesd, Rictor, Rims4, Rit2, Rnf138, Rnf150, Rnf213, Rora, Rpl26, Rsbn1, Scaf11, Sec62, Sec63, Sema6d, Setbp1, Skp2, Slc10a7, Slc25a23,
Slc25a25, Slc25a27, Slc29a3, Slc30a6, Slc35b4, Slc37a3, Slc38a3, Slc39a10, Slc44a1, Slc72a1, Slc7a2, Slc8a1, Slc8a2, Slitrk2, Smarcb1, Smarcc1, Smim14, Snap25, Snx12, Sowahc, Sox17, Sp2, Spats2l, Spred1, Src,
Sri, Srsf9, Stard7, Stc2, Sulf1, Swt1, Syn3, Tacr1, Tada2b, Tcf20, Tecpr2, Tgif2, Thoc2, Timp3, Tm6sf1, Tmcc1, Tmem178, Tmem18, Tmem243, Tmem255b, Tmsb4x, Tnks2, Tnnc1, Tnpo1, Tnpo2,
Tns3, Tpm3-rs7, Tpm4, Tra2b, Trim2, Tspan4, Tspyl4, Twf1, Tyw3, Ube2h, Ube4a, Ubn1, Ulk4, Unc119b, Unkl, Ust, Vamp4, Wdr1, Wdr48, Wipf2, Wnt3, Yme1l1, Ywhaz, Zbtb4, Zbtb7a,
Zc3h7b, Zfp280d, Zfp36, Zfp597, Zfp827, Zfyve27, Zxdb

microRNA family: miR-1-3p/206-3p
